microRNA set: TMEM256
Species: Homo sapiens
Database: miEAA, NPInter mature

microRNAs (3):
- hsa-miR-320b
- hsa-miR-31-5p
- hsa-miR-335-3p
